FGFR3 (fibroblast growth factor receptor 3)
Homo sapiens, KEA3, mentha library

Content: binding partners from mentha

Interacting proteins (50):
- FGF4 (fibroblast growth factor 4)
- ATF3 (activating transcription factor 3)
- KRT8 (keratin 8)
- SNX11 (sorting nexin 11)
- GUSBP1 (GUSB pseudogene 1)
- FGF5 (fibroblast growth factor 5)
- HNRNPL (heterogeneous nuclear ribonucleoprotein L)
- SOCS3 (suppressor of cytokine signaling 3)
- HSPA1A (heat shock protein family A (Hsp70) member 1A)
- ARRDC3 (arrestin domain containing 3)
- CDC37 (cell division cycle 37, HSP90 cochaperone)
- POLA2 (DNA polymerase alpha 2, accessory subunit)
- CCN2 (cellular communication network factor 2)
- SOCS1 (suppressor of cytokine signaling 1)
- SH2B1 (SH2B adaptor protein 1)
- FGF8 (fibroblast growth factor 8)
- SMG7 (SMG7 nonsense mediated mRNA decay factor)
- HSPA4 (heat shock protein family A (Hsp70) member 4)
- FGF1 (fibroblast growth factor 1)
- HBZ (hemoglobin subunit zeta)
- RADIL (Rap associating with DIL domain)
- STAT3 (signal transducer and activator of transcription 3)
- CCDC17 (coiled-coil domain containing 17)
- GPSM3 (G protein signaling modulator 3)
- FGF2 (fibroblast growth factor 2)
- GRB2 (growth factor receptor bound protein 2)
- RPL8 (ribosomal protein L8)
- FGFR2 (fibroblast growth factor receptor 2)
- NDUFS6 (NADH:ubiquinone oxidoreductase subunit S6)
- SLC25A6 (solute carrier family 25 member 6)
- HSPA8 (heat shock protein family A (Hsp70) member 8)
- BORA (BORA aurora kinase A activator)
- GTF3C1 (general transcription factor IIIC subunit 1)
- HSP90AA1 (heat shock protein 90 alpha family class A member 1)
- CDC50B (cell division cycle 50 P4-ATPase accessory subunit B)
- FGFR3 (fibroblast growth factor receptor 3)
- ARAP1 (ArfGAP with RhoGAP domain, ankyrin repeat and PH domain 1)
- SDC2 (syndecan 2)
- FGF7 (fibroblast growth factor 7)
- HSP90AB1 (heat shock protein 90 alpha family class B member 1)
- CHGB (chromogranin B)
- CTSK (cathepsin K)
- CEP126 (centrosomal protein 126)
- FGF9 (fibroblast growth factor 9)
- RNF130 (ring finger protein 130)
- SRPK2 (SRSF protein kinase 2)
- ILKAP (ILK associated serine/threonine phosphatase)
- TMEM231 (transmembrane protein 231)
- PKM (pyruvate kinase M1/2)
- NECTIN1 (nectin cell adhesion molecule 1)
